forebrain regionalization (GO:0021871)
Danio rerio, FishEnrichr library GO Biological Process GeneRIF

Set type: genes linked to the term through PubMed papers that mention both

Genes (11):
gnrh3 nkx2.4b zic1 zic4 emx2 sox19b shha gnrh2 cxcr4a fez1 bmp2b
